# Kinome_1292

Organism: Homo sapiens
Source: DSigDB
Evidence: kinase inhibitor profiling, Roche panel

Targets (1):
- PLK3 (polo like kinase 3): Ki 5.01187 nM
